GO term: bub1-bub3 complex
Species: Caenorhabditis elegans
Database: Gene Ontology annotations
Description: Protein complex that associates with the kinetochores.
Identifier: GO:1990298
Parent terms: is a protein-containing complex
Aspect: cellular component
Evidence codes: IBA biological aspect of ancestor; IPI physical interaction

Genes annotated directly (2):
- bub-1 (Mitotic checkpoint serine/threonine-protein kinase bub-1): part of, IPI PMID:25987605
- bub-3 (Mitotic checkpoint protein bub-3): part of, IPI PMID:25987605; IBA
